Gene list: fucosyltransferase activity (GO:0008417)
Species: Caenorhabditis elegans
Database: WormEnrichr library GO Molecular Function AutoRIF Predicted zscore
Set type: genes predicted for the term from their co-expression with genes already linked to it

Genes (200):
hmit-1.3, nkb-3, nspg-9, F13D2.1, haf-9, mab-31, C26C6.9, K09G1.1, lin-18, tbc-7, C08B6.11, vha-5, bas-1, unc-43, C26D10.6, unc-115, T05C3.6, haf-4, F26E4.3, T23F2.2, acy-3, C01H6.4, lim-9, fdr-1, cest-5.2,
dlk-1, F07A11.4, trak-1, spin-1, T13H5.1, sma-6, ceh-18, gtl-1, R07B7.9, asp-13, clec-57, gcp-2.1, nhx-9, F35H10.10, math-4, best-14, gpa-17, F21D5.3, dpf-1, irg-7, unc-14, ptr-10, kola-5, C11E4.6, F55H12.3,
alp-1, C26B9.5, T25B9.1, slc-9B.2, eff-1, kvs-5, nspg-13, oac-46, unc-36, Y43C5A.2, kcc-2, gtnt-42, K03B8.6, nrfl-1, ctsa-3.1, pamn-1, dsc-4, Y106G6H.1, F16F9.4, lron-9, F43B10.1, ctg-2, C06E2.1, amt-4, dpy-31,
mnr-1, mca-2, F09B12.3, mct-3, kgb-1, dhs-3, sek-6, fbl-1, F40A3.2, inx-17, egl-19, smp-2, mct-4, nhx-2, fig-1, exc-5, D2092.4, mlt-3, F54E4.3, nhr-100, apm-1, soc-2, pkc-2, ugt-48, F49E2.2,
C29F3.7, twk-18, rskn-2, pcp-2, egl-13, sma-5, ptb-1, K02G10.5, vha-11, unc-82, pfut-1, inx-16, vha-12, prmn-1, T10G3.3, pho-1, T19D12.1, bar-1, inx-12, T19D12.6, pqn-89, rrc-1, C15H9.9, ugt-17, F42C5.9,
C29F5.1, cpz-2, otpl-3, vha-4, lfe-2, zipt-13, ifp-1, C53A5.13, ctsa-2, M117.1, C03A3.2, itx-1, dhcr-24, F17C11.12, ifb-1, R07E3.1, F14B8.6, unc-83, T16G12.1, gly-5, vha-19, pcp-3, inx-1, frm-3, scav-1,
C39H7.4, nspg-6, catp-5, hex-2, kin-29, scav-6, C14B4.2, T08B1.1, sptl-2, T21C9.6, gcy-28, aman-3, Y32F6A.4, lntl-1, C38H2.2, egl-15, R02F11.3, mans-2, pcp-1, C05C8.7, F11E6.8, Y54F10AM.8, ifd-1, kola-2, C14H10.3,
K04A8.1, C18B2.5, C05D12.3, F56F10.1, gly-6, C35C5.10, R09H10.5, cest-9.2, pept-1, F36G3.1, dct-6, nhx-5, pat-2, C44H9.6, tmem-24, dec-7, bam-2, nhr-31, nhr-8, inx-15, nep-22, M04C3.1, wdr-62, F14B8.5, ttr-48
